Gene list: Basal Cell Of Prostate epithelium - Prostate Gland
Species: Homo sapiens
Database: Enrichr library HuBMAP ASCTplusB augmented 2022
Set type: marker genes of a cell type
Resource: https://hubmapconsortium.github.io/ccf-asct-reporter/

Genes (101):
KRT17P1 GNA15 HOXD11 S100A8 PLAUR CAV2 ZNF750 AREG ANXA8 KRT17P2 C19orf33 LAMB3 ARL14 S100A16 GJB4 EPHA2 CXCL8 FAT2 ITGB6 CCND2 CDA CXCL3 TRIM29 CASP1 DEFB1
SLC2A9 OLFM4 B3GNT3 KRT16P6 GPR87 MET ITGA3 LAMC2 SALL3 TP63 S100A2 SLC14A1 CLCA4 SMCO2 SERPINB3 MXRA5 GJB5 GJB3 KRT17 PDPN KRT16 CAPG TIMP3 EVPLL KRT6A
IER3 VSNL1 S100A14 RIN1 CERS3 CYYR1 P2RY2 PI3 SERPINB13 COL22A1 GPR39 CXCL2 KRT15 CD1D KRT5 FOS IFNE IL18 IL36R THBD INPP5D IFNWP19 EVA1A MISP S100A3
ADAD2 HOXD10 DUOXA1 FGFBP1 HCAR2 FHL2 COL17A1 VGLL1 CCNJL PHLDA1 KRT14 FOSL1 CALML3 PLAU UPP1 CAPNS2 KRT23 DUOX1 FZD10 DUOX2 SERPINB7 APOBEC3C DKK1 WNT7A KRT13
ANKRD35
